# DAO

Organism: Homo sapiens
Source: miEAA, miRTarBase mature

microRNAs (21):
hsa-miR-519e-5p hsa-miR-515-5p hsa-miR-5088-3p hsa-miR-1587 hsa-miR-4492 hsa-miR-6715b-5p hsa-miR-4673 hsa-miR-4269 hsa-miR-4645-5p hsa-miR-3147 hsa-miR-4675 hsa-miR-3925-3p hsa-miR-762 hsa-miR-5001-5p hsa-miR-3620-5p hsa-miR-4656 hsa-miR-6829-5p hsa-miR-4498 hsa-miR-4741 hsa-miR-766-3p hsa-miR-4674
